Gene set: PMC7891386-DVDY-250-191.nxml--Upstream_of_EPAS1_EPAS1
Species: Homo sapiens
Database: Harmonizome dataset Rummagene Transcription Factor Associations 2026
Study: PMC7891386
Set type: transcription factor
Association: gene-transcription factor associations from automated text-mining of biomedical literature
Measurement: association by text-mining

Genes (96):
- GLIS1 (GLIS family zinc finger 1)
- TFAP4 (transcription factor AP-4)
- NFYB (nuclear transcription factor Y subunit beta)
- GRIP1 (glutamate receptor interacting protein 1)
- CCN6 (cellular communication network factor 6)
- AJUBA (ajuba LIM protein)
- INHBA (inhibin subunit beta A)
- CBX5 (chromobox 5)
- MYOCD (myocardin)
- KLF8 (KLF transcription factor 8)
- ZEB1 (zinc finger E-box binding homeobox 1)
- RYBP (RING1 and YY1 binding protein)
- PDX1 (pancreatic and duodenal homeobox 1)
- CERS5 (ceramide synthase 5)
- ALX1 (ALX homeobox 1)
- MYOD1 (myogenic differentiation 1)
- PRDM16 (PR/SET domain 16)
- ETV5 (ETS variant transcription factor 5)
- SNAI2 (snail family transcriptional repressor 2)
- FGF3 (fibroblast growth factor 3)
- PDLIM1 (PDZ and LIM domain 1)
- TFE3 (transcription factor binding to IGHM enhancer 3)
- CERS3 (ceramide synthase 3)
- FGF2 (fibroblast growth factor 2)
- SOX9 (SRY-box transcription factor 9)
- VHL (von Hippel-Lindau tumor suppressor)
- CCN5 (cellular communication network factor 5)
- RFXANK (regulatory factor X associated ankyrin containing protein)
- HNF1B (HNF1 homeobox B)
- MEIS2 (Meis homeobox 2)
- FOXI1 (forkhead box I1)
- TFAP2C (transcription factor AP-2 gamma)
- NFKBID (NFKB inhibitor delta)
- MEF2D (myocyte enhancer factor 2D)
- GMNN (geminin DNA replication inhibitor)
- POU5F1 (POU class 5 homeobox 1)
- LMCD1 (LIM and cysteine rich domains 1)
- CITED2 (Cbp/p300 interacting transactivator with ED-rich tail 2)
- CCND1 (cyclin D1)
- SOX21 (SRY-box transcription factor 21)
- ERF (ETS2 repressor factor)
- YY1 (YY1 transcription factor)
- TWIST2 (twist family bHLH transcription factor 2)
- KLF4 (KLF transcription factor 4)
- SOX2 (SRY-box transcription factor 2)
- FGF1 (fibroblast growth factor 1)
- CEBPB (CCAAT enhancer binding protein beta)
- ZNF431 (zinc finger protein 431)
- DKK1 (dickkopf Wnt signaling pathway inhibitor 1)
- POU2F1 (POU class 2 homeobox 1)
- MEF2C (myocyte enhancer factor 2C)
- HOXA7 (homeobox A7)
- ZNF100 (zinc finger protein 100)
- CERS2 (ceramide synthase 2)
- JMY (junction mediating and regulatory protein, p53 cofactor)
- CERS4 (ceramide synthase 4)
- RFX2 (regulatory factor X2)
- TEAD4 (TEA domain transcription factor 4)
- ISX (intestine specific homeobox)
- CEBPA (CCAAT enhancer binding protein alpha)
- ZNF429 (zinc finger protein 429)
- CERS6 (ceramide synthase 6)
- LEP (leptin)
- BMP4 (bone morphogenetic protein 4)
- ZNF43 (zinc finger protein 43)
- TBX5 (T-box transcription factor 5)
- BMP2 (bone morphogenetic protein 2)
- FOXN3 (forkhead box N3)
- FGF16 (fibroblast growth factor 16)
- LCOR (ligand dependent nuclear receptor corepressor)
- TAF4 (TATA-box binding protein associated factor 4)
- TEAD3 (TEA domain transcription factor 3)
- HAND2 (heart and neural crest derivatives expressed 2)
- TP63 (tumor protein p63)
- FOXA2 (forkhead box A2)
- FOXA1 (forkhead box A1)
- EHMT1 (euchromatic histone lysine methyltransferase 1)
- HMG20A (high mobility group 20A)
- GATA5 (GATA binding protein 5)
- KMT2D (lysine methyltransferase 2D)
- CDX2 (caudal type homeobox 2)
- SPDEF (SAM pointed domain containing ETS transcription factor)
- ZNF254 (zinc finger protein 254)
- STAT5A (signal transducer and activator of transcription 5A)
- SNAI3 (snail family transcriptional repressor 3)
- SKI (SKI proto-oncogene)
- MYC (MYC proto-oncogene, bHLH transcription factor)
- TGFB1 (transforming growth factor beta 1)
- SMAD2 (SMAD family member 2)
- ZNF85 (zinc finger protein 85)
- VAX2 (ventral anterior homeobox 2)
- ZNF91 (zinc finger protein 91)
- EEF1D (eukaryotic translation elongation factor 1 delta)
- WWC1 (WW and C2 domain containing 1)
- GATA4 (GATA binding protein 4)
- GATA6 (GATA binding protein 6)
